Gene list: DnaJ C
Species: Homo sapiens
Database: Enrichr library Pfam Domains 2019
Set type: genes whose proteins contain a domain or belong to a family
Resource: https://pfam.xfam.org/

Genes (9):
DNAJB4, DNAJA2, DNAJB13, DNAJB5, DNAJB11, DNAJA1, DNAJB1, DNAJA4, DNAJA3
